Organism: Schizosaccharomyces pombe
Source: PomBase single-locus phenotype annotations

Genes whose perturbation gives this phenotype (7):
- cdc73 (Cdc73 family RNA polymerase II accessory factor): cdc73delta (deletion, cell growth assay) PMID:26518661
- set1 (histone H3-K4 methyltransferase Set1): set1delta (deletion, cell growth assay) PMID:26518661
- htb1 (histone H2B Htb1): htb1-K119R (amino_acid_mutation, Not assayed or wild type, cell growth assay) PMID:26518661
- cid14 (TRAMP complex poly(A) polymerase subunit Cid14): cid14delta (deletion, cell growth assay) PMID:26518661
- tpr1 (RNA polymerase II-associated Paf1 complex subunit Tpr1): tpr1delta (deletion, cell growth assay) PMID:26518661
- shf1 (histone H2B-K119 ubiquitin ligase complex (HULC) subunit Shf1): shf1delta (deletion, cell growth assay) PMID:26518661
- rfp1 (SUMO-targeted ubiquitin-protein ligase subunit Rfp1): rfp1delta (deletion, cell growth assay) PMID:26518661

Phenotype: normal spatial extent of heterochromatin assembly to boundary element IRL
A cellular process phenotype observed in the vegetative growth phase of the life cycle in which heterochromatin is assembled up to, but not beyond, the IRL boundary element in the silent mating-type cassette, as in wild type.
Identifier: FYPO:0006986
Synonyms: normal spatial extent of heterochromatin assembly to boundary element IRL at silent mating type locus; normal spatial extent of heterochromatin assembly to boundary element IRL during vegetative growth
Parent terms: is a normal cellular process during vegetative growth
